GO term: cranial ganglion development
Species: Canis lupus familiaris
Database: Gene Ontology annotations
Description: The process whose specific outcome is the progression of a cranial ganglion over time, from its formation to the mature structure.
Identifier: GO:0061550
Parent terms: is a ganglion development; part of cranial nerve development
Child terms with annotated genes: trigeminal ganglion development (2); facioacoustic ganglion development (1)
Aspect: biological process
Evidence codes: IEA electronic annotation

Genes annotated directly (1):
- CTNNB1 (catenin beta 1): involved in, IEA

Further genes annotated to more specific terms (2):
- NRP2 (neuropilin 2)
- SIX4 (SIX homeobox 4)
